Organism: Arabidopsis thaliana
Source: Gene Ontology annotations
Aspect: biological process
Evidence codes: IBA biological aspect of ancestor

Genes annotated directly: involved in, IBA (8):
AT1G60080, AT2G07110, AT3G46210, CER7, RRP4, RRP41, RRP41L, RRP45a

GO term: U4 snRNA 3'-end processing
Any process involved in forming the mature 3' end of a U4 snRNA molecule.
Identifier: GO:0034475
Synonyms: U4 snRNA 3' end processing
Parent terms: is a snRNA 3'-end processing
